# Human adenovirus E4 DNA polymerase

Organism: Homo sapiens
Source: Enrichr library Virus-Host PPI P-HIPSTer 2020
Set type: human proteins that interact, or are predicted to interact, with a virus or viral protein
Resource: http://phipster.org/

Genes (29):
- ESR1 (estrogen receptor 1)
- SRC (SRC proto-oncogene, non-receptor tyrosine kinase)
- PKM (pyruvate kinase M1/2)
- GRB2 (growth factor receptor bound protein 2)
- FN1 (fibronectin 1)
- SRPK2 (SRSF protein kinase 2)
- EGFR (epidermal growth factor receptor)
- NME8 (NME/NM23 family member 8)
- HSP90AA1 (heat shock protein 90 alpha family class A member 1)
- YWHAQ (tyrosine 3-monooxygenase/tryptophan 5-monooxygenase activation protein theta)
- CSNK2A1 (casein kinase 2 alpha 1)
- EP300 (EP300 lysine acetyltransferase)
- YWHAH (tyrosine 3-monooxygenase/tryptophan 5-monooxygenase activation protein eta)
- TRIB3 (tribbles pseudokinase 3)
- YWHAE (tyrosine 3-monooxygenase/tryptophan 5-monooxygenase activation protein epsilon)
- YWHAB (tyrosine 3-monooxygenase/tryptophan 5-monooxygenase activation protein beta)
- EZR (ezrin)
- ELAVL1 (ELAV like RNA binding protein 1)
- ARRB2 (arrestin beta 2)
- YWHAZ (tyrosine 3-monooxygenase/tryptophan 5-monooxygenase activation protein zeta)
- YWHAG (tyrosine 3-monooxygenase/tryptophan 5-monooxygenase activation protein gamma)
- VCAM1 (vascular cell adhesion molecule 1)
- HSP90AB1 (heat shock protein 90 alpha family class B member 1)
- VARS1 (valyl-tRNA synthetase 1)
- SFN (stratifin)
- BAG3 (BAG cochaperone 3)
- TARS1 (threonyl-tRNA synthetase 1)
- CDK2 (cyclin dependent kinase 2)
- NME6 (NME/NM23 nucleoside diphosphate kinase 6)
